# MOB4

Organism: Homo sapiens
Source: Harmonizome dataset Pathway Commons Protein-Protein Interactions
Set type: interacting protein
Association: protein-protein associations from low-throughput or high-throughput protein-protein interaction data
Measurement: association by data aggregation

MOB family member 4, phocein. This gene was identified based on its similarity with the mouse counterpart. Studies of the mouse counterpart suggest that the expression of this gene may be regulated during oocyte maturation and preimplantation following zygotic gene activation. Alternatively spliced transcript variants encoding distinct isoforms have been observed. Naturally occurring read-through transcription occurs between this locus and the neighboring locus HSPE1.[provided by RefSeq, Feb 2011] (NCBI Entrez Gene Database, 25843)

Genes (206):
ACACA, AGGF1, ALDH18A1, AMBRA1, ANKLE2, APC, ARB2A, ARHGEF15, BARD1, BICD2, CAB39, CACYBP, CCDC59, CCDC85B, CCSER2, CCT2, CCT3, CCT4, CCT5, CCT6A, CCT6B, CCT7, CCT8, CDC37, CEP170B,
CEP192, CEP43, CIZ1, CNTROB, COL4A5, CPAP, CREB3L2, CRMP1, CTNNB1, CTTNBP2, CTTNBP2NL, DCAF7, DEFA1, DNAJA2, DNM1, DYNC1H1, DYNC1I2, DYNC1LI1, DYNC1LI2, DYNC2I1, DYNC2I2, DYNLL1, DYNLL2, DYNLRB1, ECPAS,
EGFR, EGLN2, EIF4EBP1, ELK1, EML3, EPS15, ERLIN2, FADD, FBLN1, FBXO30, FBXO38, FGFR1OP2, FKBP15, FMNL1, FRYL, GCC2, GDF9, GFOD1, GLCCI1, GOLGA2, GPHN, HDAC2, HDAC6, HECTD1, HERC2,
HMMR, IFFO2, IGBP1, KANK1, KANK2, KDM1A, KEAP1, KIAA1671, KIDINS220, KNSTRN, LATS1, LATS2, LRIF1, LTF, MAP1B, MAP1S, MAP4K4, MASTL, MCC, MCM2, MED10, MED31, MORC3, MPO, MTPAP,
MTREX, MYL6, MYO9B, NACC1, NEK9, NHSL3, NIPSNAP1, NME2, OFD1, PAICS, PARVG, PAXIP1, PBK, PDCD10, PFDN2, PFDN5, PFDN6, PGAM5, PIGR, PIP, PLEKHM1, PPFIA1, PPFIA2, PPFIA3, PPME1,
PPP2CA, PPP2CB, PPP2R1A, PPP2R1B, PPP2R2A, PPP2R2D, PPP2R3B, PPP2R5A, PPP2R5B, PPP2R5C, PPP2R5D, PPP2R5E, PRKAR2A, PROSER2, PRR14L, PTPRS, RAB8A, RABEP1, RABGEF1, RALGAPA1, RALGAPB, RAPGEF2, RASSF1, RASSF2, RASSF3,
RASSF5, RB1CC1, RBM7, RCOR1, RCOR3, RIF1, RUFY3, RUVBL2, S100A9, SACK1B, SACK1D, SAV1, SCMH1, SERTAD4, SETDB1, SGO1, SH3GLB2, SIKE1, SKP1, SLMAP, SNX5, SPAG5, SPTBN1, STK11, STK24,
STK25, STK3, STK4, STRIP1, STRIP2, STRN, STRN3, STRN4, TAB1, TAOK1, TCP1, THAP4, TIMM13, TLK1, TLK2, TP53BP1, TRAF3IP3, TRPS1, UBC, UBE2V2, UBR4, VAPA, VAPB, VBP1, VHL,
ZCCHC8, ZMYM2, ZMYM3, ZMYM4, ZNF609, ZRANB1

Link: http://www.ncbi.nlm.nih.gov/gene/25843
